Gene list: LINC00636
Species: Homo sapiens
Database: Enrichr library lncHUB lncRNA Co-Expression
Set type: genes whose expression correlates most with the named gene across public RNA-seq samples
Resource: https://amp.pharm.mssm.edu/lnchub/

Genes (100):
- SMAD6 (SMAD family member 6)
- ZNF467 (zinc finger protein 467)
- RCN2 (reticulocalbin 2)
- NPR1 (natriuretic peptide receptor 1)
- TMEM179B (transmembrane protein 179B)
- RPS10 (ribosomal protein S10)
- ZNF580 (zinc finger protein 580)
- OST4 (oligosaccharyltransferase complex subunit 4, non-catalytic)
- MUC16 (mucin 16, cell surface associated)
- CHRAC1 (chromatin accessibility complex subunit 1)
- PRR7 (proline rich 7, synaptic)
- RPL18A (ribosomal protein L18a)
- ARL13B (ARF like GTPase 13B)
- HOXD1 (homeobox D1)
- RPS17 (ribosomal protein S17)
- IER5L (immediate early response 5 like)
- C20orf204 (chromosome 20 open reading frame 204)
- HOXD3 (homeobox D3)
- FTH1 (ferritin heavy chain 1)
- PARS2 (prolyl-tRNA synthetase 2, mitochondrial)
- LSM3 (LSM3 homolog, U6 small nuclear RNA and mRNA degradation associated)
- OTUB1 (OTU deubiquitinase, ubiquitin aldehyde binding 1)
- ALG1L2 (ALG1 chitobiosyldiphosphodolichol beta-mannosyltransferase like 2)
- GPR39 (G protein-coupled receptor 39)
- NR2F6 (nuclear receptor subfamily 2 group F member 6)
- PRSS21 (serine protease 21)
- BBLN (bublin coiled coil protein)
- CDKN2A (cyclin dependent kinase inhibitor 2A)
- DOK5 (docking protein 5)
- PGLS (6-phosphogluconolactonase)
- KCNK15 (potassium two pore domain channel subfamily K member 15)
- ZFP92 (ZFP92 zinc finger protein)
- FAM90A1 (family with sequence similarity 90 member A1)
- KLHL14 (kelch like family member 14)
- MAF1 (MAF1 negative regulator of RNA polymerase III)
- MYL6B (myosin light chain 6B)
- CD47 (CD47 molecule)
- RPL10 (ribosomal protein L10)
- LYPD1 (LY6/PLAUR domain containing 1)
- ZNF579 (zinc finger protein 579)
- RNF5 (ring finger protein 5)
- HOXD4 (homeobox D4)
- F8A2 (coagulation factor VIII associated 2)
- TMEM238 (transmembrane protein 238)
- UBE2E2 (ubiquitin conjugating enzyme E2 E2)
- IRF2BPL (interferon regulatory factor 2 binding protein like)
- SOX12 (SRY-box transcription factor 12)
- AGBL5 (AGBL carboxypeptidase 5)
- CTXN1 (cortexin 1)
- NDUFS8 (NADH:ubiquinone oxidoreductase core subunit S8)
- ST6GALNAC5 (ST6 N-acetylgalactosaminide alpha-2,6-sialyltransferase 5)
- SOX17 (SRY-box transcription factor 17)
- GARIN5A (golgi associated RAB2 interactor 5A)
- TIMMDC1 (translocase of inner mitochondrial membrane domain containing 1)
- LIPT2 (lipoyl(octanoyl) transferase 2)
- HIGD2A (HIG1 hypoxia inducible domain family member 2A)
- SAMD10 (sterile alpha motif domain containing 10)
- FOLR1 (folate receptor alpha)
- PRKCI (protein kinase C iota)
- CLDN16 (claudin 16)
- RBM38 (RNA binding motif protein 38)
- EMX2 (empty spiracles homeobox 2)
- TATDN1 (TatD DNase domain containing 1)
- CMTM7 (CKLF like MARVEL transmembrane domain containing 7)
- CLDN3 (claudin 3)
- ZNRD2 (zinc ribbon domain containing 2)
- MEIS1 (Meis homeobox 1)
- LTC4S (leukotriene C4 synthase)
- BCAM (basal cell adhesion molecule (Lutheran blood group))
- WNT10A (Wnt family member 10A)
- KLK6 (kallikrein related peptidase 6)
- LPAR3 (lysophosphatidic acid receptor 3)
- LEMD1 (LEM domain containing 1)
- TMEM69 (transmembrane protein 69)
- CATSPERH (catsper channel auxiliary subunit eta)
- DOK7 (docking protein 7)
- ZFPL1 (zinc finger protein like 1)
- WT1 (WT1 transcription factor)
- MRPL3 (mitochondrial ribosomal protein L3)
- FGF18 (fibroblast growth factor 18)
- CTU1 (cytosolic thiouridylase subunit 1)
- TMEM223 (transmembrane protein 223)
- PTGS1 (prostaglandin-endoperoxide synthase 1)
- ZNF503 (zinc finger protein 503)
- NUAK2 (NUAK family kinase 2)
- RPS27A (ribosomal protein S27a)
- UCP2 (uncoupling protein 2)
- SPON1 (spondin 1)
- FCHO1 (FCH and mu domain containing endocytic adaptor 1)
- RHEB (Ras homolog, mTORC1 binding)
- LYPD6B (LY6/PLAUR domain containing 6B)
- VDAC2 (voltage dependent anion channel 2)
- RPS10-NUDT3 (RPS10-NUDT3 readthrough)
- TMEM35B (transmembrane protein 35B)
- HIKESHI (heat shock protein nuclear import factor hikeshi)
- BANF1 (barrier to autointegration nuclear assembly factor 1)
- FAM181A (family with sequence similarity 181 member A)
- PNOC (prepronociceptin)
- KLK8 (kallikrein related peptidase 8)
- KLK7 (kallikrein related peptidase 7)
